# dimethylallyl diphosphate biosynthetic process

Organism: Canis lupus familiaris
Source: Gene Ontology annotations
Aspect: biological process
Evidence codes: IEA electronic annotation

The chemical reactions and pathways resulting in the formation of dimethylallyl diphosphate.

Genes annotated directly (1):
- IDI1 (isopentenyl-diphosphate delta isomerase 1): involved in, IEA

Identifier: GO:0050992
Synonyms: dimethylallyl diphosphate anabolism; dimethylallyl diphosphate biosynthesis; dimethylallyl diphosphate formation; dimethylallyl diphosphate synthesis; dimethylallyl pyrophosphate biosynthesis; dimethylallyl pyrophosphate biosynthetic process
Parent terms: is a phospholipid biosynthetic process; is a dimethylallyl diphosphate metabolic process
